Organism: Homo sapiens
Source: Harmonizome dataset GeneRIF Biological Term Annotations
Set type: biological term
Association: gene-biological term associations from literature-supported statements describing functions of genes
Measurement: association by literature curation

Genes (8):
ACE AGT APLN FGFR4 KLB MAPK11 MAPK3 NAMPT

Gene set: p006
